Organism: Homo sapiens
Source: ChEA3 tissue library, circulatory
Content: genes co-expressed with the factor in samples of this tissue

Co-expressed genes (300):
PKMYT1, CDT1, MYBL2, TRAIP, KIF2C, RECQL4, SUV39H1, CDCA5, GPRIN1, NCAPH2, BCL2L12, UBE2S, PIMREG, TK1, SNRPB, TRIP13, H2AX, ORC1, PAQR4, TOMM40, MAD2L2, RHEBL1, ACTR5, UBE2C, MT1JP,
NELFCD, TP73, CSPG5, STRA13, MCM7, ENO1, CDC20, UGT2B7, ZBED10P, LSR, WDR62, CD70, MNX1, GPR3, TERT, MANEAL, PAX2, PCNA, CDC42BPG, LARGE2, FBXO2, USP43, S100A2, LRRN4, PKP3,
TMEM52, RP11-501C14.7, HENMT1, KREMEN2, CCNE1, E2F2, CHMP1A, RASGEF1C, SEPTIN14P12, TINAG, CDCA8, TEDC2, GINS2, PLK1, NOTUM, C1QL1, ARHGEF16, KCTD14, NUP85, AP1M2, RBFA, WRAP53, C1QL4, ZIC2, MT1E,
APOBEC3B, ADGRB1, POC1A, KRT8, CAPSL, LY6K, NEUROG2, FAM81A, CYC1, PSRC1, KIAA0319, CDC45, PHF21B, FANCA, DDX11, LRTM2, NUDT1, TROAP, ATAD3A, CATSPERZ, CA10, RFC2, CATSPERQ, VSTM1, RBM11,
ADRM1, RP11-22B23.1, HMSD, BOP1, ATAD3B, AURKB, RPS6KA1, HSD17B10, MCM5, AUNIP, SPINT2, CAMSAP3, NBEAP3, TRIM7, ALYREF, PDZK1IP1, RARRES2P6, BEGAIN, NETO1, CYP4F29P, RP4-800M22.1, IL22RA1, SLC25A10, NCOR1P1, PRSS22,
ATP5MC1P4, ACD, KHDC1L, H2AB3, BRSK2, PQBP1, INSM2, PDZD4, FAHD2B, GSS, CCNO, ZBED2, CNFN, AC007325.4, LIG1, CLPSL2, TUBA1C, HUS1B, PDF, MRTO4, GPRC5D, UCN2, ADM5, GALNT14, NRG2,
FOXRED1, BRD9, MVD, CLPTM1L, SLC48A1, RAB19, GJB3, CDCA3, MT2A, TUBB4B, ADISSP, DDX27, PAFAH1B3, MND1, IDH3B, CTNNBL1, CITED4, HSPBP1, KRT32, PSMC3IP, OTX1, HMCES, ZNF593, RRP1, CLDN9,
DRC10, ITPKA, RANBP1, SAC3D1, HOXD11, DISP3, MTFR2, LAS1L, DLL3, FBXL16, PFN1, DUSP9, MCIDAS, ELFN1, SPATA33, DLX1, KISS1R, C19orf33, RTN4R, LHX1, RHOV, PLP2, FAM241B, ROPN1L, CDRT15P10,
KIF4A, NOP56, CDC25C, SSRP1, TMEM191B, SMYD5, MAPK8IP2, CFAP73, CNTROB, GRIN2C, RIPK4, UQCRC1, ZWINT, KIRREL2, CCT5, CDK5RAP1, TRIML1, AC016292.3, PUF60, LA16C-60H5.7, TMEM89, GREP1, PROC, C19orf48P, TUBG1,
MATN4, CENPH, NMD3P1, NABP2, RAP1GAP, POLE, RRP9, CORT, DTYMK, AKR7A3, MCM2, SPDEF, NOC2L, KLHDC4, WFDC2, CHAF1B, SHMT1, CENPV, GAD1, PRIM1, HOXC13, AHCY, FBL, PPIH, TSEN54,
KIFC1, TPX2, EIF6, AURKAIP1, GRK6, H2AB2, EPHA6, TIGD3, MRPS15, POLD2, RALY, DBNDD2, F12, MRGBP, SLC29A2, PRR5-ARHGAP8, TIMM17B, DDX19B, IFNLR1, PSMC3, CFAP144, DNAJC9, TGM4, CENPM, PRPF6,
SACK1D, CIB2, ASPNAT, RIMS3, SYP, UBE2FP1, DDX12P, NDUFS3, CTSV, POLD1, CTU2, CRYBG2, PA2G4, GLTPD2, HES6, PPFIA3, HNF1B, GPATCH3, SAPCD2, SMIM45, NMU, PRDX1, GPKOW, KRT18, COQ3

Transcription factor: E2F1 (E2F transcription factor 1)
